Relations of Homo sapiens TBX1 in MSigDB transcription factor motif sets, through Pathway Commons

TBX1 has its expression controlled by IRF1; IRF2; IRF8; SP1.